Regulator: Lass2 (ceramide synthase 2)
Species: Mus musculus
Database: RegNetwork

Targets (54):
Cebpd, Cerk, Cited1, Cited4, Crebbp, Ddit3, Degs1, Degs1l, Degs2, Enpp7, Ets2, Ewsr1, Foxj2, Galc, Gba1, Hoxa1, Hoxa2, Hoxb1, Hoxd3, Kdsr, Maml1, Mtf1, Mycn, Ncoa3, Nfe2l2,
Pcbd1, Plpp1, Plpp2, Plpp3, Pygo1, Rela, Sertad1, Sertad2, Sgms1, Sgms2, Sgpp1, Sgpp2, Smpd1, Smpd2, Smpd3, Smpd4, Sphk1, Sphk2, Ssbp2, Ssbp3, Ssbp4, Tcf3, Tox3, Ugcg, Ugt8a,
Wwtr1, Zbtb9, Zfp236, Zfp275
